GO term: striated muscle cell differentiation
Species: Gallus gallus
Database: Gene Ontology annotations
Description: The process in which a relatively unspecialized cell acquires specialized features of a striated muscle cell; striated muscle fibers are divided by transverse bands into striations, and cardiac and voluntary muscle are types of striated muscle.
Identifier: GO:0051146
Parent terms: is a muscle cell differentiation
Child terms with annotated genes: myotube differentiation (26); striated muscle cell development (75); cardiac muscle cell differentiation (35)
Aspect: biological process
Evidence codes: IBA biological aspect of ancestor

Genes annotated directly (2):
- BVES (blood vessel epicardial substance): involved in, IBA
- POPDC2 (popeye domain containing 2): involved in, IBA

Further genes annotated to more specific terms (95):
- OBSCN (obscurin, cytoskeletal calmodulin and titin-interacting RhoGEF)
- A0A8V1A7R6
- SIX5 (SIX homeobox 5)
- MYORG (myogenesis regulating glycosidase)
- LMOD3 (leiomodin 3)
- CNTNAP1 (contactin associated protein 1)
- ANKRD1 (ankyrin repeat domain 1)
- ITGB1 (integrin subunit beta 1)
- MYLK3 (myosin light chain kinase 3)
- TNNT3 (troponin T3, fast skeletal type)
- ADAMTS5 (ADAM metallopeptidase with thrombospondin type 1 motif 5)
- KRT24 (keratin 24)
- KLHL40 (kelch like family member 40)
- P29616
- NRAP (nebulin-related anchoring protein)
- MYOZ1 (myozenin 1)
- FHOD3 (formin homology 2 domain containing 3)
- IGFN1 (immunoglobulin-like and fibronectin type III domain containing 1)
- KRT8 (keratin 8)
- AMBRA1 (autophagy and beclin 1 regulator 1)
- DOCK5 (dedicator of cytokinesis 5)
- PGM5 (phosphoglucomutase 5)
- A0A8V0ZUU8
- SELENON (selenoprotein N)
- TNNT2 (troponin T2, cardiac type)
- TBX3 (T-box transcription factor 3)
- MEF2C (myocyte enhancer factor 2C)
- BMP2 (bone morphogenetic protein 2)
- TMOD2 (tropomodulin 2)
- CASQ2 (calsequestrin 2)
- A0A8V0Y055
- MYOCD (myocardin)
- ALPK2 (alpha kinase 2)
- BMP10 (bone morphogenetic protein 10)
- SORT1 (sortilin 1)
- NEB (nebulin)
- ADAMTS15 (ADAM metallopeptidase with thrombospondin type 1 motif, 15)
- LMOD1 (leiomodin 1)
- LOC107050773 (uncharacterized LOC107050773)
- DOCK2B (dedicator of cytokinesis protein 2B)
- MYPN (myopalladin)
- ACTN1 (actinin, alpha 1)
- BMPR1A (bone morphogenetic protein receptor type 1A)
- MYBPHL (myosin binding protein H like)
- ASB2 (ankyrin repeat and SOCS box containing 2)
- TBX18 (T-box transcription factor 18)
- BBS5 (Bardet-Biedl syndrome 5)
- SIK1 (salt inducible kinase 1)
- MYOM3 (myomesin 3)
- IGF1 (insulin like growth factor 1)
- MYOZ2 (myozenin 2)
- PDGFRB (platelet derived growth factor receptor beta)
- FLII (FLII, actin remodeling protein)
- NEBL (nebulette)
- NTN3 (netrin 1)
- NKX2-5 (NK2 homeobox 5)
- BMP4 (bone morphogenetic protein 4)
- ALPK3 (alpha kinase 3)
- A0A8V0YA44
- NEURL2 (neuralized E3 ubiquitin protein ligase 2)
- CSRP1 (cysteine and glycine rich protein 1)
- CAPN3 (calpain 3)
- MYOM1 (myomesin 1)
- SDC1 (syndecan 1)
- MYLK (myosin light chain kinase)
- MYBPC3 (myosin binding protein C3)
- TMOD1 (tropomodulin 1)
- WDR1 (WD repeat domain 1)
- LMOD2 (leiomodin 2)
- ACTA1 (actin alpha 1, skeletal muscle)
- PROX1 (prospero homeobox 1)
- CSRP3 (cysteine and glycine rich protein 3)
- MAML1 (mastermind like transcriptional coactivator 1)
- TBX5 (T-box 5)
- MYOM2 (myomesin 2)
- CFLAR (CASP8 and FADD like apoptosis regulator)
- ATVR1 (serine/threonine-protein kinase receptor)
- DOCK2 (dedicator of cytokinesis 2)
- MYOD1 (myogenic differentiation 1)
- ADGRB3 (adhesion G protein-coupled receptor B3)
- TMEM8C (transmembrane protein 8C)
- GREM1 (gremlin 1, DAN family BMP antagonist)
- ISL1 (ISL LIM homeobox 1)
- FHL2 (four and a half LIM domains 2)
- MYH11 (myosin, heavy chain 11, smooth muscle)
- CD81 (CD81 molecule)
- TMEM182 (transmembrane protein 182)
- MYBPC2 (myosin binding protein C, fast type)
- CD9 (CD9 molecule)
- MYL9 (myosin, light chain 9, regulatory)
- MYL6 (myosin, light chain 6, alkali, smooth muscle and non-muscle)
- PRICKLE1 (prickle planar cell polarity protein 1)
- ACTN2 (actinin alpha 2)
- MYORGL (myogenesis regulating glycosidase like)
- TCAP (titin-cap)
